membrane depolarization during SA node cell action potential
Bos taurus, Gene Ontology annotations

The process in which SA node cardiac muscle cell membrane potential changes in the depolarizing direction from the negative resting potential towards the positive membrane potential that will be the peak of the action potential.

Identifier: GO:0086046
Synonyms: membrane depolarization involved in regulation of SA node cardiac muscle cell action potential; membrane depolarization involved in regulation of SAN cardiac muscle cell action potential; membrane depolarization involved in regulation of sinoatrial node cardiac muscle cell action potential
Parent terms: is a membrane depolarization during cardiac muscle cell action potential; part of SA node cell action potential
Aspect: biological process
Evidence codes: IEA electronic annotation

Genes annotated directly (2):
- HCN4 (hyperpolarization activated cyclic nucleotide gated potassium channel 4): involved in, IEA
- SCN5A (sodium voltage-gated channel alpha subunit 5): involved in, IEA
